Corylus avellana: curated Gene Ontology annotations
Source: UniProt-GOA
Evidence codes: IDA direct assay; IEP expression pattern; ISS sequence or structural similarity

pollen development (biological process, GO:0009555)
- Q9FSY7 (Endoplasmic reticulum chaperone BiP): involved in, IEP PMID:12811017

pollen germination (biological process, GO:0009846)
- Q9FSY7: involved in, IEP PMID:12811017

pollen tube growth (biological process, GO:0009860)
- Q9FSY7: involved in, IEP PMID:12811017

protein folding in endoplasmic reticulum (biological process, GO:0034975)
- Q9FSY7: involved in, ISS

protein hexamerization (biological process, GO:0034214)
- Q8S4P9 (Vicilin Cor a 11.0101): involved in, IDA PMID:19006093

protein homotrimerization (biological process, GO:0070207)
- Q8S4P9: involved in, IDA PMID:19006093; involved in, IDA PMID:31753489

seed development (biological process, GO:0048316)
- Q9ATH2 (Non-specific lipid-transfer protein Cor a 8.0101): involved in, IEP PMID:11898007; involved in, IEP PMID:14713920; involved in, IEP PMID:18036652

endoplasmic reticulum lumen (cellular component, GO:0005788)
- Q9FSY7: located in, ISS

extraorganismal space (cellular component, GO:0043245)
- Q9ATH2: located in, IDA PMID:22616776; located in, IDA PMID:11898007; located in, IDA
- Q8S4P9: located in, IDA PMID:15233621; located in, IDA PMID:19006093; located in, IDA PMID:21563837

lipid droplet (cellular component, GO:0005811)
- C0HM28 (Oleosin Cor a 15): located in, ISS
- Q84T21 (Oleosin Cor a 12): located in, ISS
- Q84T91 (Oleosin Cor a 13): located in, ISS

ATP binding (molecular function, GO:0005524)
- Q9FSY7: enables, ISS

ATP hydrolysis activity (molecular function, GO:0016887)
- Q9FSY7: enables, ISS

copper ion binding (molecular function, GO:0005507)
- Q8S4P9: enables, IDA PMID:31753489

nutrient reservoir activity (molecular function, GO:0045735)
- Q9ATH2: enables, IDA PMID:22616776; enables, IDA PMID:11898007; enables, IDA
- Q8S4P9: enables, IDA PMID:15233621; enables, IDA PMID:19006093; enables, IDA PMID:21563837

superoxide dismutase activity (molecular function, GO:0004784)
- Q8S4P9: NOT enables, IDA PMID:31753489
